# 6-(methylamino)pyrido(3,4-d)pyrimidine

Organism: Homo sapiens
Source: Harmonizome dataset CTD Gene-Chemical Interactions
Set type: chemical
Association: gene-chemical associations by manual literature curation
Measurement: association by literature curation

Genes (10):
RBL1, ERBB3, CDKN1B, CDK2, ERBB4, RBL2, RB1, EGFR, ERBB2, AREG

Link: http://ctdbase.org/detail.go?type=chem&acc=C107875
